# mannose-6-phosphate isomerase activity

Organism: Canis lupus familiaris
Source: Gene Ontology annotations
Aspect: molecular function
Evidence codes: IBA biological aspect of ancestor; IEA electronic annotation

Catalysis of the reaction: D-mannose 6-phosphate = D-fructose 6-phosphate.

Genes annotated directly (1):
- MPI (mannose phosphate isomerase): enables, IEA; IBA

Identifier: GO:0004476
Parent terms: is a intramolecular oxidoreductase activity, interconverting aldoses and ketoses
